# Duane syndrome

Organism: Homo sapiens
Source: Enrichr library Rare Diseases AutoRIF Gene Lists
Set type: genes associated with a disease
Resource: https://amp.pharm.mssm.edu/geneshot/

Genes (91):
ABO, ADNP, ARC, ASPH, BCAS4, BHLHE22, BMP4, BOLL, C2, C3, CA2, CA8, CDH7, CHD7, CHN1, CHRNB3, CLDN5, CLVS1, COIL, COL25A1, CPA2, CPA4, CPA6, CTNS, CXCL12,
DCC, DLL3, DMD, DPM1, DPT, DUSP22, ECEL1, EPHA4, EYA1, FGF13, FGFR2, FOXC1, FOXF2, FOXL2, FOXQ1, FURIN, HGF, HLX, HOXA1, HOXB1, JAG1, KIF21A, KY, L1CAM, LRP5,
LRP6, MAFB, MAPK1, MECP2, MOCS3, MSN, NR4A3, NUCLEOLIN, PAX2, PAX6, PCDH17, PHOX2A, PKD2, POMC, PPARA, PTPRN2, RAB2B, RAD51, REN, RNF34, ROBO3, SALL1, SALL4, SEMA3A, SEMA3E,
SGCE, SNAP29, STH, TBX5, TLE5, TUBB2B, TUBB3, TUBB6, UBA2, VIP, WNT1, WNT3, WNT4, WNT5A, WNT7A, XIRP2
